Hyperphenylalaninemia
Homo sapiens, Human Phenotype Ontology gene annotations

The concentration of L-phenylalanine in the blood circulation is above the upper limit of normal.

Identifier: HP:0004923
Synonyms: Elevated phenylalanine concentration; Elevated phenylalanine level; Elevated phenylalanine level in blood; Increased phenylalanine concentration; Increased phenylalanine level; Increased phenylalanine level in blood
Parent terms: is a Abnormal circulating phenylalanine concentration

Genes with this phenotype in their diseases (5):
- GCH1 (GTP cyclohydrolase 1): GTP cyclohydrolase I deficiency with hyperphenylalaninemia (OMIM:233910, 2/2)
- PCBD1 (pterin-4 alpha-carbinolamine dehydratase 1): pterin-4 alpha-carbinolamine dehydratase 1 deficiency (OMIM:264070); Pterin-4 alpha-carbinolamine dehydratase deficiency (ORPHA:1578, very frequent)
- PAH (phenylalanine hydroxylase): phenylketonuria (OMIM:261600)
- PTS (6-pyruvoyltetrahydropterin synthase): BH4-deficient hyperphenylalaninemia A (OMIM:261640, 2/2)
- QDPR (quinoid dihydropteridine reductase): dihydropteridine reductase deficiency (OMIM:261630)

Genes in whose patients this phenotype was looked for and not seen (1):
- SPR (sepiapterin reductase): dopa-responsive dystonia due to sepiapterin reductase deficiency (OMIM:612716, 0/2)
